# Head and neck neoplasms

Organism: Homo sapiens
Source: miEAA, MNDR precursor

microRNAs (82):
hsa-mir-1247 hsa-mir-7-3 hsa-mir-545 hsa-let-7a-3 hsa-mir-205 hsa-mir-101-1 hsa-let-7a-2 hsa-mir-302d hsa-mir-181b-2 hsa-mir-619 hsa-mir-204 hsa-mir-455 hsa-mir-211 hsa-mir-662 hsa-mir-302a hsa-mir-1287 hsa-mir-134 hsa-mir-600 hsa-mir-31 hsa-mir-7-2 hsa-mir-627 hsa-mir-885 hsa-mir-130a hsa-mir-143 hsa-mir-302e
hsa-mir-181a-2 hsa-mir-21 hsa-mir-935 hsa-mir-302f hsa-mir-582 hsa-mir-181d hsa-mir-9-3 hsa-mir-18a hsa-mir-125a hsa-mir-181b-1 hsa-mir-654 hsa-mir-15a hsa-mir-1236 hsa-mir-9-2 hsa-mir-133a-1 hsa-mir-10b hsa-mir-511 hsa-mir-130b hsa-mir-141 hsa-mir-302c hsa-mir-203a hsa-mir-27b hsa-mir-221 hsa-mir-195 hsa-mir-145
hsa-mir-9-1 hsa-mir-1-2 hsa-mir-611 hsa-mir-133a-2 hsa-mir-7-1 hsa-mir-125b-2 hsa-let-7f-2 hsa-let-7a-1 hsa-mir-107 hsa-let-7g hsa-mir-34a hsa-mir-101-2 hsa-mir-1-1 hsa-mir-589 hsa-mir-302b hsa-mir-635 hsa-let-7i hsa-mir-193b hsa-mir-200c hsa-let-7f-1 hsa-mir-1180 hsa-mir-100 hsa-mir-744 hsa-mir-26b hsa-mir-769
hsa-let-7d hsa-mir-641 hsa-mir-95 hsa-mir-197 hsa-mir-125b-1 hsa-mir-363 hsa-mir-491
